primary miRNA methylation (GO:1990744)
Drosophila melanogaster, FlyEnrichr library GO Biological Process GeneRIF Predicted zscore

Set type: genes predicted for the term from their co-expression with genes already linked to it

Genes (20):
- Art1 (Arginine methyltransferase 1)
- asl (asterless)
- asun (asunder)
- atms (antimeros)
- Cdc6 (Cell division cycle 6)
- CSN3 (COP9 signalosome subunit 3)
- ebi (ebi)
- FLASH (FLICE-associated huge protein)
- Gen (XPG-like endonuclease)
- Hel25E (Helicase at 25E)
- His2Av (Histone H2A variant)
- JMJD6 (Jumonji domain containing 6)
- Kdm4A (Lysine demethylase 4A)
- mael (maelstrom)
- Pbp49 (PSEA-binding protein 49kD)
- pea (peanuts)
- polo (polo)
- Ran (Ran)
- SoYb (Sister of Yb)
- sub (subito)
